Organism: Bos taurus
Source: Gene Ontology annotations
Aspect: biological process
Evidence codes: IEA electronic annotation; ISS sequence or structural similarity

Genes annotated directly (1):
- NPM1 (nucleophosmin 1): involved in, ISS

Genes annotated directly: involved in, IEA (4):
ATAD5, CDC25A, CDC25B, CDC25C

Further genes annotated to more specific terms (9):
CCND1, CDK4, DTL, FBXO5, RAD51B, RAD51C, RRM1, STOX1, VPS4B

GO term: positive regulation of cell cycle G2/M phase transition
Any signaling pathway that activates or increases the activity of a cell cycle cyclin-dependent protein kinase to modulate the switch from G2 phase to M phase of the cell cycle.
Identifier: GO:1902751
Synonyms: up regulation of cell cycle G2/M phase transition; up-regulation of cell cycle G2/M phase transition; upregulation of cell cycle G2/M phase transition
Parent terms: is a positive regulation of cell cycle phase transition; is a regulation of cell cycle G2/M phase transition
Regulates: positively regulates cell cycle G2/M phase transition
Child terms with annotated genes: positive regulation of G2/M transition of mitotic cell cycle (11); positive regulation of G2/MI transition of meiotic cell cycle (2)
